L-glutamine biosynthetic process
Bos taurus, Gene Ontology annotations

The chemical reactions and pathways resulting in the formation of L-glutamine.

Identifier: GO:1901704
Synonyms: L-glutamine anabolism; L-glutamine biosynthesis; L-glutamine formation; L-glutamine synthesis
Parent terms: is a L-glutamine metabolic process; is a glutamate family amino acid biosynthetic process
Aspect: biological process
Evidence codes: IBA biological aspect of ancestor; IEA electronic annotation

Genes annotated directly (3):
- A0A3Q1M403: involved in, IEA; IBA
- GLUL (glutamate-ammonia ligase): involved in, IEA; IBA
- LGSN (lengsin, lens protein with glutamine synthetase domain): involved in, IEA
